hippocampal mossy fiber to CA3 synapse (GO:0098686)
Mus musculus, miEAA, GO Annotations indirect mature

microRNAs (154):
mmu-miR-3087-3p, mmu-miR-425-5p, mmu-miR-129-2-3p, mmu-miR-672-3p, mmu-miR-668-3p, mmu-miR-190a-5p, mmu-miR-467g, mmu-miR-466n-3p, mmu-miR-297a-5p, mmu-miR-325-3p, mmu-miR-299a-3p, mmu-miR-466m-5p, mmu-miR-216a-5p, mmu-miR-3471, mmu-miR-1970, mmu-miR-218-5p, mmu-miR-466h-3p, mmu-miR-15a-5p, mmu-miR-466i-5p, mmu-miR-1195, mmu-miR-195a-5p, mmu-miR-1192, mmu-let-7d-5p, mmu-miR-466j, mmu-miR-338-3p,
mmu-miR-3470b, mmu-miR-467f, mmu-miR-466d-3p, mmu-miR-101b-3p, mmu-miR-30d-5p, mmu-miR-669m-3p, mmu-miR-19b-3p, mmu-miR-346-5p, mmu-miR-466a-3p, mmu-miR-764-3p, mmu-miR-694, mmu-miR-511-3p, mmu-miR-24-3p, mmu-miR-30a-5p, mmu-miR-298-5p, mmu-miR-297b-3p, mmu-miR-340-5p, mmu-miR-1843a-5p, mmu-miR-599, mmu-miR-494-3p, mmu-miR-34a-5p, mmu-miR-136-5p, mmu-miR-186-5p, mmu-miR-590-3p, mmu-miR-29c-3p,
mmu-miR-29b-3p, mmu-miR-323-5p, mmu-let-7b-5p, mmu-miR-3089-5p, mmu-miR-344d-3p, mmu-miR-466e-3p, mmu-miR-466i-3p, mmu-miR-669m-5p, mmu-miR-674-5p, mmu-miR-223-3p, mmu-miR-874-3p, mmu-miR-17-5p, mmu-miR-760-5p, mmu-miR-22-3p, mmu-miR-448-3p, mmu-miR-411-5p, mmu-miR-142a-5p, mmu-miR-466o-3p, mmu-miR-669f-3p, mmu-miR-466h-5p, mmu-miR-362-3p, mmu-miR-539-3p, mmu-miR-181a-5p, mmu-miR-3059-5p, mmu-miR-339-5p,
mmu-miR-433-3p, mmu-miR-5110, mmu-miR-1b-5p, mmu-miR-342-3p, mmu-miR-3473a, mmu-miR-466l-5p, mmu-miR-466n-5p, mmu-miR-3098-3p, mmu-miR-1969, mmu-miR-124-3p, mmu-miR-206-3p, mmu-miR-1896, mmu-miR-144-3p, mmu-miR-466f-3p, mmu-miR-187-3p, mmu-miR-149-5p, mmu-miR-709, mmu-miR-216b-5p, mmu-miR-374b-5p, mmu-miR-881-3p, mmu-miR-5119, mmu-miR-101a-3p, mmu-miR-369-3p, mmu-miR-452-5p, mmu-miR-466c-3p,
mmu-miR-451a, mmu-miR-882, mmu-miR-1a-3p, mmu-miR-26a-5p, mmu-miR-669j, mmu-miR-669c-3p, mmu-miR-7b-5p, mmu-miR-5135, mmu-miR-5101, mmu-miR-1199-5p, mmu-miR-329-3p, mmu-miR-770-3p, mmu-miR-5134-5p, mmu-miR-362-5p, mmu-miR-381-3p, mmu-miR-211-5p, mmu-miR-3970, mmu-miR-204-5p, mmu-miR-335-3p, mmu-miR-9-5p, mmu-miR-758-3p, mmu-miR-344e-3p, mmu-miR-129-5p, mmu-miR-1950, mmu-miR-683,
mmu-miR-30e-5p, mmu-miR-541-5p, mmu-miR-155-5p, mmu-miR-466m-3p, mmu-miR-466p-3p, mmu-miR-301b-3p, mmu-miR-466d-5p, mmu-miR-3473d, mmu-miR-343, mmu-miR-743b-3p, mmu-miR-3069-5p, mmu-miR-466b-3p, mmu-miR-185-5p, mmu-miR-324-3p, mmu-miR-466k, mmu-miR-374c-5p, mmu-miR-34b-5p, mmu-miR-129-1-3p, mmu-miR-410-3p, mmu-miR-3065-5p, mmu-miR-495-3p, mmu-miR-3473c, mmu-miR-743a-3p, mmu-miR-137-3p, mmu-miR-466q,
mmu-miR-377-3p, mmu-miR-29a-3p, mmu-miR-669i, mmu-miR-328-3p
